GO term: base-excision repair, AP site formation
Species: Pseudomonas aeruginosa PAO1
Database: Gene Ontology annotations
Description: The formation of an AP site, a deoxyribose sugar with a missing base, by DNA glycosylase which recognizes an altered base in DNA and catalyzes its hydrolytic removal. This sugar phosphate is the substrate recognized by the AP endonuclease, which cuts the DNA phosphodiester backbone at the 5' side of the altered site to leave a gap which is subsequently repaired.
Identifier: GO:0006285
Parent terms: is a DNA metabolic process; part of base-excision repair
Child terms with annotated genes: base-excision repair, AP site formation via deaminated base removal (1)
Aspect: biological process
Evidence codes: IBA biological aspect of ancestor

Genes annotated directly (2):
- nth (endonuclease III): involved in, IBA
- alkA (DNA-3-methyladenine glycosidase II): involved in, IBA

Further genes annotated to more specific terms (1):
- ung (uracil-DNA glycosylase)
